Transcription factor: FERD3L (Fer3 like bHLH transcription factor)
Species: Homo sapiens
Database: ChEA3 tissue library, innate immunity
Content: genes co-expressed with the factor in samples of this tissue

Co-expressed genes (300):
PIRT, AHNAK2, ALDH1L1, NEBL, SEMA3B, SHISAL1, SCD, NEFL, GALNT17, DCT, HMGCS1, CDON, SMOC2, CLU, KCNH1, CABCOCO1, GRIN2A, KCNN3, MT3, GALNT13, DENND2A, KATNAL1, DRC1, SNCA, RGS7BP,
ANO1, PPP1R1B, AC007325.2, FRMD5, ATP2B2, AC124312.1, PRXL2A, DST, TGFB3, LAMA2, PDE8B, NPTX2, ITGB4, NGEF, UBE2H, PXYLP1, PPP1CB, LNX1, TTLL7, PGM2L1, HABP4, CIMAP3, ITSN1, TSPAN5, CFAP45,
GPC1, RP11-529A4.4, DIP2C, CFAP90, TRIM9, MXRA7, AMPH, CDKL2, EIF1AXP2, TMEM132D, MFAP3L, VGLL4, RPE65, SYNM, CLCN3, MTSS2, MLF1, KCNJ9, SLN, TMEM132B, MYH7, LARP6, PLCXD3, PGAP4, PRICKLE2,
PIEZO2, COBL, ADGRG1, HMGCLL1, PHYHIP, BACE2, CRB1, RCAN2, IL34, NRCAM, PEG3, RP11-296E7.1, GAB1, RP11-589F5.4, EML1, SPTBN1, ARMCX3, GPM6B, PCDHA6, ESPN, EDIL3, GAP43, SLIT2, PLPPR1, SLC22A23,
PRODH, AEBP1, FAM171B, NAP1L2, CTC-554D6.1, SORBS1, SDK1, MTCL3, DRC9, ARMC3, SLC2A10, LIFR, AKAP14, ODAD4, CXADR, NELL1, TRIM45, WWTR1, PLEKHG1, SEMA3C, PCLO, ADCY5, WEE1, NEK11, MTURN,
C1orf198, ENAH, STK39, STOX2, TMEM178B, AMOTL1, SORBS2, NES, TCEAL3, CXCL14, AQP4, GALNT8, CRB2, NKAIN4, ARHGEF9, NCKAP1, FILIP1, DLG5, TMEM47, KIF1A, RUFY3, DYNC1H1, DDR1, ZNF536, MCHR1,
ADCY2, TCEAL4, PARD3, CEP89, CADPS, ACSS3, PTK2, PLCB1, KIF3C, IGF1R, FKBP9, ENKUR, CDC42BPA, TNIK, CTTN, ZCCHC12, AP2B1, SYT11, ITGB8, GPS2, YWHAH, C14orf132, YES1, LEMD1, FHL1,
SLC4A10, TMEM200C, HSPA4L, SCRN1, ARFGEF3, PDE3A, L1CAM, KIF5C, KIF1B, MAP1B, SEMA3D, MAP4, BEX5, KIF5A, PFN2, KLHL4, AKAP6, CEP250, CTNND2, GUCY1A2, CFAP126, MYO5B, PCYT1B, LRRC73, PCDH18,
SGCE, KRAS, PI15, PTPN11, SYBU, CHST3, APP, GABRA2, PPP1R9A, MAP9, MPP2, BMERB1, ABCA3, CAMK2D, IGFBP5, KCNT2, UCHL1, TTC3, TCEAL5, DIRAS1, TAC1, PCDHB10, DCLK1, CCDC102B, PYGB,
NAV2, MMP15, PRKAB2, KCTD3, DZIP1, MBOAT2, STMN4, NLGN1, PPP1R3C, CNTN4, CACNA1C, CETN2, LRRC49, KIAA1549, SMARCA1, RP3-403A15.5, ADAM23, TRPC1, NEFM, PAM, CFL2, LDB2, CNTNAP2, CHST9, CACNA1B,
TRIM2, CFAP96, KIFAP3, YWHAZ, NELL2, CASC3, XKR4, PPFIA2, UNC13A, ABCA8, PCDHGB6, CORO2B, PNMA2, SPARC, CERS1, DTNA, ID4, BEX3, PDE1C, ECE1, SMAD1, SUCO, KCNQ3, KCTD16, ZFHX4,
NBEA, PCDHB2, SV2A, CAP2, TPPP, RAB39B, SLC25A4, CFAP298, CCDC110, APOLD1, KAZN, DENND5B, HNRNPA3P6, ERC2, GNAI1, RPL7L1P4, SCAMP1, TMEFF1, CHRNA7, SPOCK1, MORN4, CEBPG, TJP1, MAPK8IP1, PCDHA2
